Disease: atrial heart septal defect 9
Species: Homo sapiens
Database: Alliance of Genome Resources disease annotations
Description: An atrial heart septal defect that has material basis in heterozygous mutation in the GATA6 gene on chromosome 18q11.
Identifier: DOID:0110114
Synonyms: ASD9; atrial septal defect 9
Parent terms: is a autosomal dominant disease; is a atrial heart septal defect
Evidence codes: IAGP association of genotype and phenotype

Associated genes (1):
- GATA6 (GATA binding protein 6): implicated, IAGP
